# proline-tRNA ligase activity

Organism: Drosophila melanogaster
Source: Gene Ontology annotations
Aspect: molecular function
Evidence codes: IBA biological aspect of ancestor; IDA direct assay; IEA electronic annotation; TAS traceable author statement

Catalysis of the reaction: ATP + L-proline + tRNA(Pro) = AMP + diphosphate + L-prolyl-tRNA(Pro).

Genes annotated directly (2):
- GluProRS (Glutamyl-prolyl-tRNA synthetase): enables, IDA PMID:1756734; TAS PMID:26761199; IEA; IBA
- ProRS-m (Prolyl-tRNA synthetase, mitochondrial): enables, TAS PMID:26761199; IEA; IBA

Identifier: GO:0004827
Synonyms: prolyl-tRNA synthetase activity
Parent terms: is a aminoacyl-tRNA ligase activity
